Organism: Aspergillus nidulans FGSC A4
Source: Gene Ontology annotations
Aspect: biological process
Evidence codes: IBA biological aspect of ancestor; IEA electronic annotation

Genes annotated directly (3):
- atg7: involved in, IBA
- ANIA_02416 (NEDD8-activating protein UBA3): involved in, IEA
- ANIA_10728 (ATG3/ATG10 family protein): involved in, IBA

Further genes annotated to more specific terms (127):
ANIA_04056, ANIA_01874, uvsJ, ANIA_08844, ANIA_04637, pex4, ANIA_03136, ANIA_03939, ANIA_03447, cyp8, ANIA_05051, ANIA_02441, ANIA_06179, ANIA_02162, ANIA_02490, ANIA_10100, ANIA_10228, ANIA_10324, ANIA_03689, ANIA_05906, ANIA_00226, ANIA_10258, ANIA_03039, ANIA_02256, ANIA_01658,
pex10, ANIA_01179, bimA, uvsH, sumO, ANIA_00444, csnE, ANIA_02212, ANIA_00450, skpA, ANIA_10394, ANIA_01143, ANIA_06609, ANIA_00905, ANIA_02450, ANIA_03923, ANIA_05496, ANIA_05185, ANIA_10185, ANIA_01761, ANIA_07431, hrdA, ANIA_05235, ANIA_10707, ANIA_09320,
ANIA_10822, ANIA_00436, ANIA_10006, dscA, ANIA_10241, ANIA_04359, ANIA_07577, ANIA_06908, ANIA_07713, ANIA_04735, ANIA_08013, fyv10, ANIA_09437, ANIA_08258, ANIA_02761, tom1, ANIA_10760, ANIA_05209, ANIA_07338, ANIA_04955, ANIA_10365, ANIA_05934, ANIA_04872, ANIA_01995, ncs2,
ANIA_05351, ANIA_04518, ANIA_06646, ANIA_03644, ANIA_10792, bimE, ANIA_06906, ANIA_10008, ANIA_04072, sconB, ANIA_06404, ANIA_02184, rad5, cwc24, culA, ANIA_10307, ANIA_01909, ANIA_10832, ANIA_09421, ANIA_08002, hulA, ANIA_03999, ANIA_04399, ANIA_08702, ANIA_06574,
candA-C, ubaA, ANIA_02000, ANIA_05495, ANIA_01159, ANIA_04497, ANIA_06905, ANIA_10068, ANIA_00482, ANIA_02413, ANIA_00056, ANIA_05961, ANIA_06136, ANIA_00441, ANIA_02961, ANIA_02442, ANIA_06052, ANIA_06049, ANIA_00911, ANIA_10556, ANIA_10251, ANIA_10240, pex12, uba4, ANIA_10874,
ANIA_00883, ANIA_01746

GO term: protein modification by small protein conjugation
A protein modification process in which one or more groups of a small protein, such as ubiquitin or a ubiquitin-like protein, are covalently attached to a target protein.
Identifier: GO:0032446
Parent terms: is a protein modification by small protein conjugation or removal
Child terms with annotated genes: protein ubiquitination (115); protein sumoylation (6); protein urmylation (4); protein neddylation (6)
